# U937

Organism: Homo sapiens
Source: Enrichr library ARCHS4 Cell-lines
Set type: genes most highly and specifically expressed in a cell line or tissue across uniformly processed public RNA-seq samples
Resource: http://amp.pharm.mssm.edu/archs4

Genes (2395):
RIN3, XK, FCAMR, NOTCH2NLA, LTC4S, IFI6, FCGR3A, TLR7, TMEM229B, LACTB, LONRF3, BMS1P17, SHOC2, RAB8B, CCNDBP1, THSD1, OR2K2, APOC2, SLC22A4, EBI3, TAF1D, LRRC2, TAS2R39, AHR, MAP4K1,
GMIP, CHIC2, CLCA3P, NINJ2, NPC1, PPP1R27, TAS2R13, ULK4P3, CORO1A, PROX2, ANKRD10, TNN, CD86, RPS2P44, TAS2R50, GOLGA2P3Y, VILL, MDGA1, TBR1, SUMO2P16, UBE2SP2, NCR1, UBXN10, MYO9B, CD82,
TRGC2, STX11, SLCO4C1, HFE, ZFYVE26, HNRNPA1P76, MFSD6L, RNF135, FCF1P5, BPI, OR4A14P, LILRA3, CAPG, CD79A, GPCPD1, MCEMP1, PPEF2, SLC43A3, DNAI4, MROH7, RPL23AP40, TIE1, LYL1, KRT78, UCN2,
CLEC12A, PTGES3P2, MAN2B1, LRRC8C, SUMO1P1, CAB39L, NAMPTP1, GGT5, HCAR3, LY96, CNR2, HACD4, ETV3L, SRGN, HLA-DQB2, IL10, GTF2IP5, SMG1P1, PDK3, SLFN12L, OASL, SIRPB1, CELF2, CD83, ZNF557,
MRPS17P1, NFKBID, EAF1, NIFKP4, FAR2, RRN3P1, BIRC6, ERMN, MRC2, LMAN1L, ZEB2, HPSE, GRIK1, RAF1P1, ACTR3P2, PCDH12, ATP6V1G1P6, SEC13P1, TESC, SLC25A39P1, ELAVL4, CCL5, OR9A2, IDO2, RNF24,
SLC5A3, ANKRD22, ADCY4, INPP5B, FRMD3, MTND6P18, GK, LINC01347, KCNRG, ANKUB1, CIBAR1P2, GOLGA2P11, HECA, MS4A7, RPS10P5, DDX60, SEL1L2, CD300C, RAD17P2, FCHO1, ADCY9, HSPE1P8, NLRC5, GML, LCP2,
HNRNPA1P68, CCDC200, SHC3, GLI1, SIRPB3P, PPIAP6, SH3GL1P2, ADGRE4P, AGO3, MDS2, IHO1, CEP170P1, CD5, SMC1B, HIGD1C, KCNMB1, MRPL35P3, SERPINB2, HNRNPA1P31, PHF24, HLA-E, LPO, IFIH1, CDA, FFAR3,
LILRB3, TRMT6, C1QL3, CIDECP1, ARSB, RAB29, CYBB, ALDH8A1, ST3GAL2, ANKRD33B, ADGRA2, RPL29P14, RBM44, IGSF10, CENPCP1, INPP4B, NMNAT3, RPEP3, FAM27D1, LIMS1, C5AR1, TPRG1, CD163L1, KRT18P57, TSPAN33,
MGAT5, ART3, LAMP5, ASCL2, RSPH10B2, ARPC4-TTLL3, PAPLN, OR56B3P, IL2RG, SPRY3, SNRK, ALG1L14P, KATNBL1, BTK, FGR, STAC, RPL23AP68, CCDC144A, NAGA, HIGD1AP8, CYP17A1, TEX264, ZNF75A, MAST3, RASA3,
OTUD4P1, REL, SLC15A2, NLRP7, ELOA3BP, NEK6, TAS2R60, RAB33A, CDC42P6, AP3B2, PLD4, DPYS, PNRC2P1, MROH7-TTC4, SNRPGP18, TREML3P, ATP4B, SAMD9L, CNN2P9, ABHD13, ARRB1, KIR3DL2, RAB44, CICP3, FTLP3,
PPP1R14BP5, HLA-B, PLCG2, PRSS55, RAC2, SASH3, LRMDA, NTRK3, GIMAP8, CASP4, ARPC4, DYNC1I2, KIR3DX1, FCGR1A, TAS2R63P, TBXA2R, DISP2, HNMT, PGBD5, PLAUR, TMEM71, PAPSS1, PHKG1, HTR2B, PDE12,
ARRDC2, SIGLEC22P, ARHGAP30, EPDR1, FCF1P8, USP44, TNFAIP6, SYTL3, SQLE, RPS3AP34, HS1BP3, CHRNA2, CASP10, H3C7, PLAAT5, H4C8, SULT1A1, EIF4BP5, TMEM121B, ICOSLG, ZNF815P, RGS18, TPST2, TRPM2, SEPSECS,
NME8, PRDM8, FUT4, DNM1P46, GPR32P1, EFHD2, HMGB3P4, RHOU, ZNF804A, FAM204BP, FNDC3A, EYS, MRPL37P1, SLC31A2, APOL6, B3GALNT1P1, H3C14, SERPINE3, SIRPD, RPL23AP23, OPRK1, PDE7A, TXLNB, FDPSP3, IGSF6,
DPRXP1, MGLL, DAPK2, GTF2IRD1P1, CMAHP, RGL4, CA5B, FTH1P25, TAS2R62P, PPP1R18, MPO, CX3CR1, MMP27, CD101, GIMAP6, SLC5A7, FCRLA, ANXA2R, EVI2A, HERC2P8, CXCR5, IRGQ, PDCL3P1, CFP, IFI16,
CYLD, KCNS1, ADCY7, SPDYE11, ERP27, KCNN3, SAMD9, CCNB1IP1P1, SH2B3, TRAF1, NBPF26, SLC2A3P4, HEATR9, ALG1L13P, CRTAM, TOX4P1, AKR1B1P1, BEND2, RNASE6, NCKAP1L, GPR52, HMGN1P2, H2AC21, SLC16A10, SATB1,
DUSP7, TRAF3IP3, MMP10, PRDM1, WNT9B, S1PR4, NIPA2P1, ADGRE2, AQP7, RPSAP50, PRSS54, SMG1P3, SERPINB8, TPI1P2, OSTF1, LSP1, ANGPTL7, UBE2D3P2, WASHC2EP, CMTM6, GZMB, RPL7L1P3, CD209, DGKB, STAP1,
KRT3, ANGPT2, SCUBE3, CCL20, SH3TC1, TRIM13, RENBP, VSIG4, LOC102723475, VWA5A, LMO1, FAM153A, PNPT1P1, LRRC37A, SLC7A14, ATP5MC2P3, ARSD, MYO1G, FGD3, DEF6, HLA-DRB5, MTND1P10, CCL4, ADAM3A, SLC2A5,
CCL1, PLB1, TAS2R12P, KLHL6, RAB39A, PTPRO, DHRS9, FCRLB, ITGAM, GPR84, CASP1, SKAP2, TRGV7, MMP12, OLA1P2, PPBP, PLEKHA2, HOXA9, CYP11B1, TRPC5OS, FCGR2C, RPL30P2, RPL13AP6, TRIM26BP, CRACDL,
MEFV, ASIC2, USP3, OMG, SHLD2P2, CYP46A1, DMXL2, PSMA8, MTCYBP23, MYO5BP1, UBA7, TWF2, NGLY1, RPGR, PARP3, MX2, NPAP1P3, FBXO40, EPB41L3, IFNK, CCL2, SIRPB2, DPRXP4, TAS2R14, DLL1,
H4C14, KATNBL1P6, BIN2, WDPCP, CLEC2A, NEMP2, DUSP18, SHMT1P1, RPL32P31, SH2D3C, PHKG1P2, IL6R, CCL18, SLCO3A1, RIPK3, BCL2A1, POU5F1P6, XYLT1, SCG5, ARL11, SNX32, ORAI3, KLHL30, H2AC19, SLC12A5,
NCR3, PLLP, TPSAB1, P2RY12, VAC14, CD160, ZNF90P3, NIPSNAP3B, OR4F29, SHISA2, ACTR3, CFAP58, CD300LF, ARPC5, CD300A, SPN, KCNAB2, MERTK, BLTP3A, ADORA2A, COL22A1, CXADRP2, PTAFR, WDR49, TPMTP2,
CCN3, MTRNR2L10, CERKL, FRY, RNASE11, ATP2B4, FAM43A, SLC36A2, PTGS1, CLEC10A, RNF175, PDZD9, SOWAHD, GFI1, RAD51AP1P1, DPH3P1, NFKBIE, ATP1A4, LST1, OR4F16, DMC1, PDE6H, DPYSL2, SORL1, ZNF638,
RNF152P1, IQGAP2, FCGR1CP, KREMEN1, HENMT1, TMIGD3, CCDC30, POMZP3, GPR132, SP140, CHST11, RELT, FAM124A, CLEC11A, ITIH4, CYRIA, PELI2, TMEM14EP, RPS6KA5, PTP4A1P3, SLAMF1, PRKCB, LYSMD2, PIWIL4, CNN3P1,
TRIM21, UNC5A, QTGAL, CCRL2, TLK2P1, MFNG, CCNA1, SLX9P1, SIGLEC1, FBXO43, CCDC88A, TLNRD1, FAM32BP, SF3A3P1, RPA4, KCTD4, CRYBA1, TRERF1, PDLIM2, CACYBPP2, MS4A4A, AFF2, P2RY8, ATP8B4, DOK3,
CXCL8, MMP13, XCR1, COL28A1, NSFP1, GOLGA8J, MNDA, TMEM52B, STIMATE-MUSTN1, CSF1R, CD226, EBLN2, RHBDF2, SLC25A34, IL1B, CTF2P, RUNX1, GAK, UBR2, MYO7A, DOCK8, SQOR, GPR141, XIRP1, ALPK1,
CHSY1, BEND7P1, TFAP2E, ENTPD1, MROH1, DHX15, MSNP1, TLR4, RPL26P9, RIMS3, ATP6AP2, BID, CALHM2, IL18RAP, PILRA, GP9, TAS2R8, TRGV1, LACC1, RPL7P18, ABCB5, NR3C1, GOLGA8S, TNFSF13B, STAB1,
TRGV5P, RPS6P20, TMSB4X, NOTCH2, CHRNB2, ITGB7, CLTCL1, CEBPE, H2BC10, CD48, KCNC4, CMTM1, FAM78A, SLPI, ADARB1, GTF3AP2, PRND, FGD2, SLC22A16, PLCB2, ATP6V1B2, LRRD1, BATF, NDUFAF4P4, RAB20,
ELOCP33, GRIN3A, CCL8, CCDC7, PNP, C1QTNF7, CAPNS2, INPP5D, TYROBP, ZC3H12C, MARK2P6, PADI4, KRT18P37, RALGAPA2, ZNF536, IFNGR2, ATM, USP4, NPM1P25, ADIPOQ, SLFN12, CYRIB, ODCP, XPNPEP1, GMFG,
IRAK2, PRELID2P1, CLIC4P3, OR2R1P, DPRXP2, ADGRG3, ATP2A3, KIR2DL3, SMIM35, FRRS1L, MEIS1, LAPTM5, FERMT3, RGS1, IL12RB1, SETP10, SLC2A9, MOB3C, IPPKP1, TEX22, BZW1P1, CLIC4P1, EAF2, SMG1P5, HNRNPA3P11,
KCNE5, PGAM1P6, GOLGA7B, SLC4A8, LAT, RBMS1P1, RGS12, SPATA21, EIF4EP1, MAP3K5, CARD9, IL32, HNRNPA1P24, CGAS, DNM3, PIM1, SRSF9P1, KYNU, GOLGA8EP, TM4SF19, SLFN13, FAM81A, ACAP2, CHRNG, PRKAG3,
ADAP1, TREM1, CLEC4E, ATP6V1E2, RASGRP4, DUSP6, SELPLG, SH3BP1, TNF, LGALS9B, ATP6V1C1, TVP23CP1, RPL27P12, XKR9, RFTN1, TRIM22, MRAP, HOXA1, LAIR1, H3C1, S1PR3, SPPL2A, ANXA6, NUCB2, ATP10B,
TNFSF4, HOXA13, SIGLEC12, DOCK5, FFAR2, HLA-DRB1, PTX3, STOX2, SDK1, MCTP1, GOLGA8O, MS4A10, RSU1P2, B4GALNT3, WIPF1, RPL13P4, CMTM3, CLEC7A, TMEM217, CD53, ACOX3, CFD, TGM5, ADTRP, PTPN22,
SUMO1P3, PSMD10P1, CD79B, AGPAT4, SIGLEC17P, TMEM212, RPS5P2, TGM3, CPNE8, AMZ2P2, SCAND3, PRSS36, DDX18P1, ITGA7, LNPK, GOLGA8K, MROH3P, SLC25A2, ADORA3, RETN, CILP2, ANTXR2, ARHGDIB, PGPEP1, MAP3K19,
CYP2R1, RPL23AP11, TSNARE1, STRC, DBP, RPL7P45, S100B, PDLIM1P4, TSPAN32, CCL13, NDUFA8P1, TFEC, SLA, LDHAP2, SNTB1, NDUFS7, RPS2P28, GNAI2, TENT5C, HLA-DRA, FYB1, TTC4P1, PPP1R1A, RPL17P33, MFAP4,
LRRC52, SVOP, DOCK10, VLDLR, SYK, MSRA, MAPK6P2, ZNF281, H2BC12L, ATP6V1A, PTTG3P, TAS2R38, CD300E, F2RL3, MARCO, C5AR2, SLC5A10, PLEKHA3P1, GAPDHP33, HINT3, CD74, FOXF1, LRPAP1, TAS2R31, VPS13C,
PTTG1P1, KCNE3, KCTD9P1, FXYD6, CEACAM21, CCNL1, SIRPA, ABCA17P, H1-4, TNFSF9, SPNS3, HLA-K, LILRA1, MTRNR2L11, MICOS10P2, HOXA10, IRGM, AKAP13, SRD5A3, RBM22P2, ZNF101P2, LCP1, ANGPT4, WDR74, ACP3,
PYROXD2, NFE2, FAM110A, NDUFB5P2, IL2RB, IKBKE, ITGAD, CPXM1, STAC3, KCNN4, GAPDHP61, MTCYBP3, ITGA4, TSHZ3, POU5F1P4, IL22RA2, CDK20, GRIK3, CFAP92, GDI2P1, ZNF267, WBP1LP8, ENPP6, MTCO1P4, KLF13,
SGK3, PIGHP1, TAOK3, IRF7, TBC1D5, MORN3, MAPK14, PIP5K1P1, REPS2, ETHE1, SLC75A1, CSF2RB, EIF2S2P5, CA15P2, PCDHGB3, EMILIN2, S100A4, ARRB2, IKZF1, NAT1, MED18, LFNG, BMS1P2, BTF3P7, RGPD8,
SPA17P1, CCDC136, PCNX1, SPATA12, HPS1, H2BC4, RBPJ, LGALS12, LDHBP1, HSP90AB2P, YWHAQP7, SIGLEC9, SERPINA1, RASAL3, EXD1, UHRF2P1, KLF17P1, UQCRFS1P1, STXBP5L, OGFOD1P1, UPB1, SAPCD2P3, ADA, CCDC62, GPR55,
ZC3H12A, HS6ST1P1, PSTPIP1, PTGDR, AP5B1, PPP5D1P, IRF5, P2RY13, GCNT1, TRGV3, YWHAEP7, APOLD1, STK10, TMPPE, MOB3A, MFSD1, GPSM3, IL1RN, CRYBB1, DCAF13P3, RSPH3, MS4A6A, ANKRD18DP, KIRREL2, SLC24A3,
EMB, FCGR2B, TREM2, KCNJ1, SPDYE9, SH3BP2, NICN1, ADCY3, SMG1P2, HNRNPA1P15, PTPRC, CES1, MINAR1, BIK, TACR1, FAM107B, TMEM255B, MARK2P8, H2BC13, ANKRD66, LRRC37A3, ABCA13, ELFN1, NKG7, RPS6P25,
LINGO3, GAS7, TMCO4, ZNF318, TLR2, TREML2, FMNL3, SNAI3, ZNF354B, GAPT, FBXO6, DGKG, PRTN3, SMG1P4, FES, CSRNP1, TG, MT1G, PTGER2, GPR15, LPAR2, RNF130, HCAR2, OR2B11, ASGR2,
RAB3C, PRSS57, RPL12P7, DPEP2, GOLGA8IP, MAFB, HSPE1P27, SPP1, KIR2DL1, NABP1, PXK, CCDC158, TRDC, TAS2R9, MTMR14, USP32P1, INPP4A, ACSL1, DAGLB, METTL9, AAK1, ARHGAP31, EBF1, SPOCD1, AP1S2,
RELB, MMP7, NXPE3, ANKRD63, HLA-C, HES7, PHACTR3, ENG, NPM1P26, TACC1, PDSS1P2, NMI, HSPA6, DDX43P1, ARHGEF6, HTR7P1, ELOA3P, ABHD17C, NLRP3, KIR2DL4, DENND3, IL17RE, RGCC, AQP8, MAS1,
EDEM3, ANKRD28, TMEM105, CCR2, MCTP2, RPSAP6, IL16, DGKI, CTSB, TRIM46, METTL21C, RUNX2, MAD1L1, GPALPP1, ATP5F1EP2, SHE, VIT, RPL23AP33, NANOGP5, ATP2B3, RRAGD, HEXA, PGBD3, CSF3R, SORCS2,
HSD17B13, DLEU7, TNFSF10, KRT18P31, IRS2, DRD5, PLA2G4A, MYO5A, PARVG, TREX1, NOD2, TPSB2, VPS26BP1, HSP90AB4P, STK17B, FAM106C, ZNF25, DYSF, TRGV5, KRT18P63, SMIM3, PCDHGA8, DENND4A, TSPAN16, TRGV9,
OR9A4, H3C10, MAML3, CLN5, RBBP4P2, FDPSP2, CD300LB, SOD2, VENTX, LGALS8, VENTXP4, LIMS4, GAPDHP68, RGS16, GBP5, SV2B, RORB, CST7, KLHL33, ATP6V0B, EDEM2, HBEGF, TAS2R41, BEST1, GLO1,
QSOX1, VSIR, PRRT4, FCRL6, DDX25, FLVCR2, MAP3K8, P2RY14, SNHG33, TRPV5, TRGC1, ZNF451, ZNF516, PHB1P15, EEF1DP3, UNC13D, PSMA2P2, TMEM213, C3AR1, CDC42P1, TNFSF14, TRGV4, FABP5P10, THAP12P5, TAS2R20,
LRG1, NPFFR1, MS4A3, MKRN6P, RNF19B, GOLGA6L22, SH3RF3, CLEC4D, MBNL1, DCSTAMP, TYRO3P, RNASE2, CACNB4, CHST7, COMMD3-BMI1, KRT8P26, ARHGAP15, PDK1, METRNL, PLEKHF1, HNRNPA1P49, MORC3, TMEM132B, DNAAF1, RPS3AP12,
FNBP1, CPQ, UNC93B1, BOD1L2, ANKRD44, TAGAP, TMC5, SLA2, DDX60L, NCF1C, H3C9P, TRPV2, ESYT2, OTULINL, ALDH3B1, IRAG1, UNCX, ATP8A2P2, CARD19, REC114, PCNPP3, ACSS1, ELMO1, TPM3P7, P2RX1,
KCTD9P4, NOTO, HERC1, H2AC12, ARAP1, TVP23CP2, CXCL10, MFSD6, H2BC17, UXS1, PPP1R26P1, PTPRB, NLRC3, ACTG1P2, CSTA, PLXNC1, FBXO47, PRB1, RPL7P46, MTCO3P40, INTS6, GIMAP2, GUCY1A2, SLC28A3, PDC,
SCPEP1, FLCN, BCL11A, ADGRE3, RAB4B-EGLN2, CD38, H1-5, KMO, ITGA5, SETDB2, P2RY2, AGAP2, HNRNPA3P15, SUMO4, TMC1, AIF1, ICAM4, CRLF2, CD69, SMOX, THEMIS2, NCF1B, ULK4P2, ALAS1, PRKCD,
PYGL, MAP3K2, MMP25, FCGR1BP, ATP5PBP1, SACK1A, H2AC4, CLIC1P1, OLFML2B, ETS1, CDHR4, FCAR, INTS6L, MEI1, BARX1, RASGRP2, AKNA, LYZL6, SRMP2, PTPRE, METTL8P1, F8, OR7E100P, OR6V1, PPP1R3B,
CSKMT, KRT18P60, UNC79, ZNF76, RBPMS2P1, EEF1A1P12, DENND1C, CKS1BP6, BOLL, RFT1, PCBP3, ICAM1, CPA6, CXCR4, RPS10P20, TNFAIP3, GNA15, ITGB1BP2, FDXACB1, GPX1, TBX21, FNIP2, SLC11A1, RFX8, ATP1B1P1,
SLC26A8, CNIH3, DACT3, HLA-DRB3, SDS, NUDT19, CTSD, SLC25A40, TLR6, CSGALNACT2, EEPD1, ADAD2, RBBP4P1, GRM2, PINLYP, PITPNC1, TPK1, H2AB1, SPI1, CD36, IL19, STARD8, ZFYVE28, COMMD1, MSN,
AMPD3, FAH, TCIRG1, CCDC167, PCDHGB9P, DENND2D, GPR34, CLEC17A, STK24P1, MRPS36P1, PNPLA1, KRT79, ZC2HC1B, GPR68, LAT2, SLC6A6, NUDT19P4, AKR1C7P, TAS2R42, TRGV8, TAS2R46, TNIP3, CYB561A3, BIN3, SEMA4D,
FAM135B, PLA2G15, OTOA, NPL, IAPP, MS4A14, IRAK3, TMED10P1, SLC15A3, DGAT2, BMP2KL, ARHGAP4, PKD1L3, INKA1, HK3, CD37, CES1P1, PPARD, PI4K2B, RAD54L2, MBP, PFN1P12, AGTPBP1, HCST, MAP10,
CIB3, BLZF2P, KCNA10, DDX10P1, ACOD1, SPDYE8, MGAM2, PEBP1P3, RPL7P4, H3C12, ZNF415P1, TRBV5-4, SH2D2A, MTRNR2L4, TAS2R15P, IL17RA, SUMO2P8, ALOX5AP, PDE1B, NRROS, UROC1, RCBTB2, STK38L, CATIP, SMG1P6,
TRBV9, APBB1IP, CSF2RA, DUSP4, SLC16A6, NCF4, UBXN11, LY75-CD302, TMEM150B, GPR25, MTMR7, GPR156, TCF23, TRGV2, SLC7A13, CLDN20, PDCD6IPP2, CYP4V2, KIF26B, CCL3L3, RNASE8, DMBT1, NCAPGP1, NMNAT1, OR52K3P,
LRRC63, ROPN1L, ADAM17, LRRC25, METTL15P1, ATP2B2, ARHGAP26, LIPN, RTL3, CD14, FHOD1, KNOP1P2, COX4I2, JAK3, LDLRAD4, CCL23, TAS2R40, EEF1B2P1, EFCAB13, TGIF2P1, PP2D1, DNAH1, ACTG1P3, CD84, IMP3P2,
CLEC4M, PRB4, XAGE1A, CDYL2, VAV1, SLCO4A1, USP41P, TRPM7, FABP4, HAT1, PHF11, RPS20P4, CHCHD4P5, H2BC14, STAT5A, DENND5A, MAPKAPK3, ATF5, NANOG, RPL7P24, CORO2B, KRT2, TMEM163, CIDEB, RAB27A,
MILR1, ADRB2, VDR, CD44, MTND5P2, TRBV8-2, ARPC2, ZNF575, RHOH, STARD5, FAM180B, LRRC37A15P, DOCK2, B3GNT2, MTATP6P24, ABHD6, MTND5P32, CD22, TRAC, KLF3P1, TIPE2, HERC2P5, THBD, RUNX3, SYF2P2,
HELB, SLC17A9, B3GNT5, ANKDD1A, CRIPTO, PMS2P6, CR1, SLAMF8, IL4I1, GALNT14, FDPSP7, PIK3CD, COX8C, JAZF1, PRB2, EMP3, SAMD11P1, CCDC144BP, SLC12A6, FRMD7, TNFRSF1B, PCDHGB2, ST3GAL5, NBPF2P, RPS12P20,
H1-3, MTND5P24, DIAPH2, GAPDHP39, ANKRD35, ATP6V0D2, KCNK5, DENND1B, CAP1, HNRNPRP1, PGAM1P11, MREG, GUCY2F, TDRD9, RPS7P4, CMKLR1, CCL3L1, FCER2, CD93, ZNF469, ME3, RPS3AP24, HCK, LILRA6, DDX55P1,
CDKN2A, FAM151B, TM4SF19-DYNLT2B, EEF1A1P11, TAS2R43, CATSPER2, RGS17P1, AHRR, RFX2, SAMD13, GOLGA8N, COLQ, MTCO1P25, ARL8B, NHSL2, KLRF2, RASSF2, VWA5B1, RCAN3, ROS1, PMS2P9, BCL2, ELANE, RYR2, LPXN,
SLFN11, POU5F1P5, KRTAP16-1, RD3L, RPL12P44, SLAMF7, HSPE1-MOB4, KCTD20, RCSD1, ADGRE5, INSYN2B, CCL7, IL10RA, MYO1F, RXFP2, PER3, LY86, FCMR, GHSR, GSTO3P, LASP1NB, LRRC18, C9orf72, NFATC2, CLEC1B,
BNIP2, RLIMP1, HSPA8P15, PPIL1P1, TMEM170B, SERPINB1, INSM1, FTH1P11, OR2AE1, TOGARAM2, BEX1, CLN8, H3P4, ABRACL, DDX39B, SLC26A9, ZBTB12BP, KRT8P46, SLC1A4, CCL3, CORO7, GLS, FBXL13, OSM, TNS3,
LYZ, ZNF460, RPL7P15, CCNB2P1, CTSS, SCML4, HSD3BP4, IL21R, PAG1, GPR162, HCLS1, SAMM50P1, GVINP1, LDHAP7, ZNF716, CACNA2D4, SLC22A15, MKRN5P, LAIR2, BRDT, NOCT, PTPRJ, GGACT, HCRTR1, CCDC146,
CCR1, IZUMO2, KBTBD11, GPR79P, PRADC1P1, MYB, OSBPL8, ASB2, PDCD1, ALG1L7P, RNLS, MMP8, ST8SIA4, PREX1, CPVL, FAP, SH3KBP1, H2AC11, TUBB4BP2, ST6GALNAC3, PRAM1, DRAM1, PDHA1P1, EIF4BP8, AZU1,
TBXAS1, S100A12, ATG7, SHANK1, HS3ST2, IRF8, RPL31P63, LYST, CD33, PIK3R5, IL3RA, LRP8, MPZ, USHBP1, OR7E94P, EIF4A2, GPR82, APOBR, UBAP1L, OR10V2P, CTRC, OLIG1, OR5B21, ST3GAL6, AKR1C8,
MRPS15P1, NPTXR, GCNA, RAD23BP3, SIGLEC18P, PIK3AP1, TIFAB, CDK14, GHRL, AFG1L, CD244, NLRC4, CDC5L, CCL24, GTSF1, MR1, CELA1, IL4R, NOTCH1, PSD4, CTSW, PTPN7, CFAP54, BRF2, AIM2,
PLAU, RPS26P21, PTK2B, KCNG2, RELL1, SDCBPP1, GTF2IP14, OSCAR, ARSG, MLC1, PCDHB19P, PKMP1, DNAJA1P2, ARID5A, ZNF124, BATF3, RNF125, HUS1, POLR3DP1, ALOX12P1, LGI2, PTGS2, PLEKHO2, APH1B, LDC1P,
ADAM10, NFAM1, PSMD8P1, SNX22, ZC3H6, LILRB2, TMSB4XP4, RNASEL, RPSA2, GOLGA8M, NIBAN1, RXFP4, MAN2B2, AKR1C4, ANKLE1, MMP9, SUCNR1, ULK4, APOBEC3G, CXCR2, MYO18A, CARD8, MFSD2A, GAPDHP38, OGFRL1,
GCNT7, CNTNAP4, DYDC1, GAPDHP52, BST1, SEMA7A, FANCE, CDC42EP3, HOXA11, FCGRT, WFDC8, CLECL1, FABP5, SMAD7, ANPEP, NRIP3, FBXL22, COL9A2, RPL4P4, SCIMP, CTXND1, EIF4BP9, SNX10, PTPRN2, LILRA2,
PECAM1, TAS2R7, CLN3, SLC25A52, IFI30, SRD5A3P1, ATP5F1AP2, ACTG1P11, NXF3, KLRF1, CCPG1, LRRC74A, H3C15, TUBGCP3, CLEC2B, AOAH, GSAP, RFLNB, KRT18P7, KCNK12, H3C11, RPL7P59, UQCC5, MLKL, ARHGAP9,
CLEC4G, RAD9B, GALNT6, CAT, PSMA6P4, PSMC1P2, MAPK6P3, GLIPR2, DNAJC3, PDSS1P1, ARPC1B, ZC3H12D, SLC60A2, ECT2L, DLX1, AGTRAP, NBPF25P, B3GNT8, MAP4K2, RPSAP16, PCNAP4, PEDS1-UBE2V1, CTSH, PDE4B, CXCR3,
MXD1, EMID1, PYHIN1, AP4E1, FPR2, SLC2A3P2, TSGA10, PLA2G2F, TSPAN2, ZNF438, IL27RA, TTLL9, SIGLEC7, TAF9BP1, TAS2R19, BMF, APOBEC3A, HOMER3, PSPN, ENPP7P6, BACH1, HNRNPA1P43, PDYN, PCCA, ARL5C,
SUCLA2P1, CEBPA, GPR65, PIK3CG, RYKP1, CHAT, PWWP2AP1, RBM22P4, LILRB1, LGALS9, SEPTIN3, KCNE1, H4C12, BIN2P1, TNFRSF9, KRT42P, ZNF808, RPS6KA1, PROCR, VDAC2P3, GNL3L, H3C3, OR6W1P, WAS, EEF1A1P32,
DDX3P1, SNX29P2, ZMAT1, RASGRP3, SCX, HSPA7, DIRAS2, ZNF652P1, GIMAP5, TOR1AIP1, MTCO3P23, GAPDHP60, RAB5CP1, IL31RA, GPR183, CD163, XAGE1B, ACSL5, CACNA1E, RASSF5, ALG1L3P, ENPP7P12, IL36G, TMEM107, GRAMD4P3,
PTPN6, UGGT1, ADPGK, RNASEH2B, CD72, H2BC3, ETV6, RINL, ITGB2, RGS19, CTSG, PKD1L1, FCER1G, RPL7P21, WTAPP1, FCGR2A, VAV3, YWHABP2, CIMIP2A, TMEM102, HERC2P10, LYN, CLEC5A, HMGN2P46, VPS13B,
RHOBTB2, TPT1P9, GLULP5, FCN1, ECM1, ASAH1, RRN3P2, SIGLEC10, LTB4R, KCNJ13, CEACAM4, TAS2R30, P2RY6, RPSAP53, RPL17P1, SERPINB10, RPS10P14, FLI1, KBTBD8, CPSF1P1, ZCWPW2, TDO2, TGFBR1, RPL7P36, F13A1,
ZMYND12, GOLGA8R, PRSS51, STX3, SLC43A2, MRPS18AP1, RAB11FIP1P1, YES1P1, EVI2B, PCDHGA6, CMPK2, SPTLC2, EDEM1, CYSLTR1, EBF3, CYTIP, ZBED6, ABHD1, PLK3, PEBP4, HAUS1P1, DUSP5, EGR2, CHI3L2, DENND6B,
RPS23P6, RAB37, CD68, ARHGAP25, SYNE3, FAM90A1, SPRY2, ZIM3, LILRA5, PABPC1P1, KCNA3, UQCRHL, CCR4, NRSN1, SGIP1, C2, CUBN, UBOX5, BTBD18, H2BP1, CHST2, HM13, GPR18, CAMP, NLRP12,
SNX20, MRPL2P1, OR13D1, NIPAL2, SAMSN1, ARHGAP45, H2BC7, NUGGC, SRPK1, SP3P, POLN, EGR3, TRPC5, RAB5CP2, KCNQ1, RB1, PATL2, CD40LG, MT1F, ATCAY, SLC39A11, SLC67A1-AS, CD1A, NPM1P52, IFIT3,
MGAM, KCNK6, P2RX4, DYNLT4, H4C11, P2RX7, SEPTIN7P6, ADGRD2, TLR1, SPATA1, PYCARD, GNG2, TFEB, BORCS7-ASMT, IQCF2, HLA-DPA3, AGBL1, MCHR2, RGS13, RPS7P15, ITLN1, CCL4L2, NWD1, ID2, SFMBT2,
WFDC11, RPL10AP1, ADGRE1, SPATC1, GRAMD4, GNRHR2, CITED2, CHI3L1, SIGLEC5, RNASE3, CRX, LAX1, LGALS9C, CYTH4, HSD3BP5, TSHB, OLR1, DISC1, RPL3P10, SPATA20P1, MYBPC3, FAM106A, LMO2, RPL36AP33, DNAJC5B,
SDR42E1P5, ZNF602P, SLC1A3, CELF6, NBPF8, NDUFB4P5, PTGER4, MRPL52, SIGLEC14, ITGAL, SIRPG, NONOP2, NCF2, DIRC3, VWF, HSH2D, CLEC12B, KIF21B, PSMB8, TMEM266, WDFY4, BMI1, EIF4E3, UPP1, CYMP,
WBP2NL, OAS2, UMODL1, TMEM154, TNFAIP8, GJB2, GPRIN3, SPECC1L-ADORA2A, ST20, ARHGEF2, POM121L14P, DPYD, EPHA1, LY9, TMEM106A, FNTAP2, CD300LG, TMEM72, SPAG6, TPT1P4, CXCL6, H3C2, ENO1P3, TERB1, TMEM63C,
CPNE9, SLC25A12, TRIM9, TRPC2, IRAG2, RPL9P33, HAVCR2, TPM3P2, EPG5, CAMK1, PLEK, H2AC3P, PLA2G2C, CLCA1, APOC4-APOC2, ZNF395, CD1D, RALGAPA1P1, M6PR, EDDM3CP, TEX28, NBPF19, NSMAF, DUXAP5, ALDOAP2,
CD4, CARD6, DOCK11, DOK2, NTNG2, SPG21, CRACR2A, TREML4, TPSD1, TRBV7-3, RPS16P5, MVB12B, LY75, MGAT4A, APLF, TASOR, IPCEF1, TNFSF8, CCDC88B, NCF1, USP50, IL7R, TMEM87B, PNLIPRP1, LCT,
WNT6, TBC1D10C, PROK2, CASP5, MARCKSL1P1, QTMAN, GPATCH2L, OCM, MTF1, ZFP92, SLC37A2, FPR1, GRAMD1B, FUT7, NOP56, RAB7B, TPP2, RASGRF1, GYPC, ACAP1, LPCAT2, NBEAL2, CTC1, CD180, BTF3P12,
ZNF665, OCSTAMP, SMG1P7, MSS51, ETF1P2, HAL, RABGGTB, SEMA3G, GOLGA5P1, PGGT1BP1, CHRFAM7A, NFKB1, MMP1, GYG2P1, GBGT1, RPS18P1, GOLGA8Q, RPL18P10, RPL3P1, S100A8, SLC7A7, CKLF-CMTM1, ATP10D, S100P, FABP7P1,
RPL7P47, CARD16, PKMP2, AGRP, ACVRL1, CPNE5, GABRR2, TNFSF15, DGAT2L6, MYBPH, DRAXIN, RASSF4, CHIT1, LAMP1, OPRL1, SEMA4A, GAB3, SIGLEC6, SIGLEC15, TRGV10, AOX2P, GSG1, IL10RB, AVPR2, AGBL4,
GPNMB, MSANTD1, RBBP8P1, SIAE, S100A9, TMC8, POU2F2, INAVA, GPR171, FGL2, PCDHGC5, H2BC27P, RPL7L1P4, RPLP0P2, CXCL2, MMP19, RPL7P25, SLC10A1, ITPR1, PSMC1P3, ZNF185, BLACE, CUX2, GPBAR1, FUCA1,
FTLP15, SCN11A, NRG4, CALHM3, H4C2, ATP6V1C2, PMFBP1, IL18R1, INGX, PIK3R6, MEPE, FMNL1, IFNAR2, CLCA4, PIAS1, TREML1, ULK4P1, HLX, DZANK1, IGLL1, ITGAX, AK4P4, MGST3, DOP1B, G6PC2,
RPL36A-HNRNPH2, CSF2, GPR35, CD52, MEF2D, EEF1A1P19, STING1, BCL2L15, RD3, NBPF17P, GP5, RILPL2, B3GALT2, MTFMT, PXT1, FSD2, ST13P14, SLC22A1, FGD4, TNPO1P1
